Organism: Homo sapiens
Source: DisGeNET, all sources
Class: Disease or Syndrome

Score below 0.1, mostly text-mined (8):
BMPR2, CCN2, ELN, HLA-A, IL1A, IL1B, IL6, VEGFA

Disease: Banti's syndrome
UMLS: C0154307
